Organism: Homo sapiens
Source: miEAA, NPInter mature

microRNAs (8):
hsa-miR-502-5p, hsa-miR-217-5p, hsa-miR-33a-3p, hsa-miR-758-3p, hsa-miR-370-3p, hsa-miR-501-3p, hsa-miR-155-3p, hsa-miR-323a-3p

microRNA set: LILRB1
